GO term: positive regulation of oocyte maturation
Species: Rattus norvegicus
Database: Gene Ontology annotations
Description: Any process that activates or increases the frequency, rate or extent of oocyte maturation.
Identifier: GO:1900195
Synonyms: up regulation of oocyte maturation; up-regulation of oocyte maturation; upregulation of oocyte maturation
Parent terms: is a regulation of oocyte maturation; is a positive regulation of cell maturation; is a positive regulation of reproductive process
Regulates: positively regulates oocyte maturation
Aspect: biological process
Evidence codes: IEA electronic annotation; ISO sequence orthology; ISS sequence or structural similarity

Genes annotated directly (4):
- Aurka (aurora kinase A): acts upstream of or within, ISO
- Bnc1 (basonuclin zinc finger protein 1): involved in, IEA; ISO
- Gdf9 (growth differentiation factor 9): involved in, ISO
- Sirt2 (sirtuin 2): involved in, ISS; ISO
